# negative regulation of protein kinase activity (GO:0006469)

Organism: Caenorhabditis elegans
Source: WormEnrichr library GO Biological Process AutoRIF Predicted zscore
Set type: genes predicted for the term from their co-expression with genes already linked to it

Genes (200):
aex-3 afd-1 alr-1 anoh-2 apa-2 atg-2 attf-4 B0198.3 bam-2 baz-2 bug-1 C24A8.6 C29H12.6 C35E7.4 cam-1 cbp-1 ccb-1 cdh-1 cest-19 cfi-1 chd-7 che-12 che-3 ckr-2 cla-1
cls-3 coh-1 cpna-5 ctbp-1 daf-1 daf-19 daf-3 daf-5 ddr-1 ddr-2 dep-1 dgk-1 dgk-3 DH11.5 din-1 dip-2 dlg-1 dop-5 dpy-21 dpy-27 dsh-1 dyn-1 dys-1 ebax-1 egl-10
egl-19 egl-2 egl-27 egl-30 F10E7.9 F26F12.3 F28E10.1 F33G12.6 F39C12.1 F46H5.4 F52G3.1 F54C8.6 F57A8.1 fln-2 fmil-1 frm-3 frm-7 gbb-1 gei-8 gogo-1 gpa-7 gpb-1 grk-1 hda-4 hif-1
hlh-30 hmr-1 inx-1 jac-1 jip-1 jmjd-3.1 jnk-1 jph-1 K05F1.6 K09F5.6 K10C3.4 kpc-1 lad-2 ldb-1 let-19 let-526 lin-14 lin-17 lin-59 lrch-1 lrk-1 M02E1.1 M03C11.1 mab-20 madd-2
magi-1 mapk-15 max-1 mgl-3 mig-10 mig-38 miz-1 mpz-1 myrf-2 nca-2 ncam-1 ncx-3 nhl-3 nhr-1 nhr-4 nlr-1 nrx-1 nsy-1 olrn-1 pac-1 pde-3 pitp-1 plc-1 plx-1 plx-2
pqn-41 pqn-80 ptl-1 ptp-1 ptp-3 qui-1 R04E5.8 rbc-1 rbf-1 rgs-1 rgs-6 rig-1 rpi-2 rpm-1 sad-1 sax-3 sax-7 scd-1 sea-2 set-16 shn-1 sipa-1 slo-1 sma-9 snx-27
spc-1 sup-37 syd-1 syd-2 syg-1 syg-2 ten-1 toca-1 toe-4 tol-1 trk-1 trp-2 twk-2 unc-10 unc-103 unc-13 unc-16 unc-18 unc-2 unc-26 unc-31 unc-33 unc-34 unc-41 unc-44
unc-51 unc-53 unc-7 unc-70 unc-73 unc-79 unc-80 unc-9 vab-1 vab-15 vab-3 W03G11.4 W06H8.6 wdfy-3 wnk-1 Y39G10AR.11 Y43F8C.3 Y54G2A.26 Y64G10A.7 Y97E10AR.1 zag-1 zfh-2 zfp-1 ZK287.1 zoo-1
